H3C2 (Homo sapiens): relations recorded in curated interaction databases (part 1 of 2)

H3C2 interacts with A2M (IntAct) [PMID 32814053]; ACE2 (BioGRID) [PMID 36057605]; ACIN1 (BioGRID) [PMID 26527279]; ACO2 (BioGRID) [PMID 27684187]; ACTBL2 (IntAct/BioGRID) [PMID 29568061]; ACTG1 (BioGRID) [PMID 26527279]; ACTL6A (BioGRID) [PMID 26527279, 36089195]; ACTR5 (IntAct) [PMID 29643506]; ADNP (IntAct/BioGRID) [PMID 29568061, 34079125, 36089195]; ADNP2 (BioGRID) [PMID 36089195]; ADSS2 (BioGRID) [PMID 27684187]; AFF4 (IntAct/BioGRID) [PMID 29568061, 36089195]; AHCTF1 (BioGRID) [PMID 34079125, 36089195]; AHSG (IntAct/BioGRID) [PMID 29568061]; AIMP2 (IntAct) [PMID 27107014]; AIRE (IntAct/BioGRID) [PMID 18292755]; AKAP5 (IntAct/BioGRID) [PMID 26496610]; AKT2 (BioGRID) [PMID 22158034]; ANAPC1 (IntAct/BioGRID) [PMID 29568061]; ANAPC11 (BioGRID) [PMID 32076268]; ANAPC16 (IntAct/BioGRID) [PMID 29568061]; ANAPC5 (IntAct/BioGRID) [PMID 29568061]; ANAPC7 (BioGRID) [PMID 36089195]; ANK3 (BioGRID) [PMID 34079125]; ANKRD42 (IntAct/BioGRID) [PMID 29568061].
H3C2 interacts with ANLN (BioGRID) [PMID 36089195]; ANP32A (BioGRID) [PMID 15100215, 15136563]; ANP32B (IntAct/BioGRID) [PMID 18039846, 29568061]; ANP32E (IntAct/BioGRID) [PMID 24463511, 29568061]; AP2B1 (BioGRID) [PMID 34079125]; APEX1 (BioGRID) [PMID 36089195]; API5 (IntAct/BioGRID) [PMID 29568061]; APLF (BioGRID) [PMID 33961781]; AQR (IntAct/BioGRID) [PMID 29568061]; ARHGAP11A (IntAct/BioGRID) [PMID 25281560, 36089195]; ARID2 (IntAct/BioGRID) [PMID 26527279, 29568061, 36089195]; ARID3A (IntAct/BioGRID) [PMID 29568061, 36089195]; ARID3B (BioGRID) [PMID 36089195]; ARID4A (BioGRID) [PMID 36089195]; ARID4B (IntAct/BioGRID) [PMID 29568061]; ASF1A (BIND/IntAct/DIP/BioGRID/HPRD) [PMID 10759893, 14718166, 15664198, 18971269, 19410544, 19498464 and 13 more]; ASF1B (BIND/IntAct/DIP/BioGRID/HPRD) [PMID 12842904, 14718166, 15664198, 17353931, 19410544, 19498464 and 12 more]; ASH1L (BioGRID) [PMID 17923682, 21239497]; ASH2L (BioGRID) [PMID 16713563]; ASXL2 (BioGRID) [PMID 11742995, 27775714]; ATAD2 (IntAct/BioGRID) [PMID 25281560, 34079125, 36089195]; ATAD2B (BioGRID) [PMID 36089195]; ATAD5 (IntAct/BioGRID) [PMID 25281560, 29568061, 34079125, 36089195]; ATM (BioGRID) [PMID 20081839]; ATP5MG (BioGRID) [PMID 36089195].
H3C2 interacts with ATRX (IntAct/BioGRID) [PMID 21421568, 29568061, 33961781, 34079125, 36089195]; ATXN1 (IntAct/BioGRID) [PMID 23275563]; ATXN3 (IntAct) [PMID 32814053]; ATXN7 (IntAct) [PMID 15115762]; AURKA (BioGRID) [PMID 20596670]; AURKB (BioGRID/HPRD) [PMID 10949293, 11756469, 18477699, 21397507, 24571573, 34079125 and 1 more]; AURKC (BioGRID) [PMID 15316025]; BANF1 (IntAct/BioGRID) [PMID 16203725, 16622419, 25281560]; BAP1 (BioGRID) [PMID 36089195]; BARD1 (IntAct/BioGRID) [PMID 25281560, 25634209, 36089195]; BAZ1A (BioGRID) [PMID 25533843, 34079125, 36089195]; BAZ1B (IntAct/BioGRID) [PMID 23319141, 29568061, 34079125, 36089195]; BAZ2A (BioGRID) [PMID 34079125, 36089195]; BAZ2B (BioGRID) [PMID 36089195]; BBX (IntAct/BioGRID) [PMID 29568061, 36089195]; BCAP31 (BioGRID) [PMID 34079125]; BCAS3 (BioGRID) [PMID 17505058]; BCAS4 (BioGRID) [PMID 17505058]; BCCIP (IntAct/BioGRID) [PMID 29568061, 36089195]; BCLAF1 (BioGRID) [PMID 26527279]; BCORL1 (BioGRID) [PMID 36089195]; BIRC5 (BioGRID) [PMID 36089195]; BLM (IntAct/BioGRID) [PMID 29568061, 34079125, 36089195]; BMI1 (BioGRID) [PMID 26468281, 36089195]; BMS1 (BioGRID) [PMID 26527279].
H3C2 interacts with BOD1L1 (BioGRID) [PMID 36089195]; BOLA2 (BioGRID) [PMID 26527279]; BOLA2B (BioGRID) [PMID 26527279]; BOP1 (BioGRID) [PMID 36089195]; BORCS6 (BioGRID) [PMID 34079125]; BPTF (IntAct/BioGRID) [PMID 16728976, 29568061, 34079125, 36089195]; BRCA1 (BioGRID) [PMID 36089195]; BRD1 (IntAct/BioGRID) [PMID 25281560, 27142060, 36089195]; BRD2 (IntAct/BioGRID) [PMID 21179020, 25281560, 29568061, 34079125, 36089195]; BRD3 (IntAct/BioGRID) [PMID 25281560, 34079125, 36089195]; BRD4 (IntAct/BioGRID) [PMID 19766566, 29568061, 30554943, 32416067, 36089195]; BRD7 (IntAct/BioGRID) [PMID 12489984, 26527279, 29568061, 36089195]; BRD8 (IntAct) [PMID 24463511]; BRD9 (BioGRID) [PMID 36089195]; BRIP1 (BioGRID) [PMID 27399284, 36089195]; BRIX1 (IntAct/BioGRID) [PMID 29568061]; BRMS1L (IntAct/BioGRID) [PMID 29568061]; BRPF1 (BioGRID) [PMID 20400950, 36089195]; BTF3 (BioGRID) [PMID 33644029]; BUB3 (BioGRID) [PMID 26527279]; BUD31 (IntAct/BioGRID) [PMID 29568061, 36089195]; C17orf49 (IntAct/BioGRID) [PMID 29568061]; C1QBP (IntAct/BioGRID) [PMID 29568061, 33961781]; C1orf174 (IntAct/BioGRID) [PMID 29568061]; C5orf24 (BioGRID) [PMID 36089195].
H3C2 interacts with C7orf50 (IntAct/BioGRID) [PMID 29568061, 36089195]; C9orf78 (IntAct/BioGRID) [PMID 29568061, 36089195]; CABIN1 (IntAct/BioGRID) [PMID 24981860, 25281560, 33961781]; CACTIN (IntAct/BioGRID) [PMID 29568061, 36089195]; CALR (BioGRID) [PMID 36089195]; CAMK2A (IntAct/BioGRID) [PMID 31980649]; CAMSAP3 (BioGRID) [PMID 26527279]; CARM1 (BioGRID) [PMID 12498683, 15471871, 17043108, 22451921, 28844863]; CBX1 (IntAct/BioGRID/HPRD) [PMID 11242053, 11882902, 15100215, 15136563, 15960974, 16415788 and 5 more]; CBX2 (IntAct/DIP/BioGRID) [PMID 18927235, 25281560, 34079125, 36089195]; CBX3 (IntAct/BioGRID) [PMID 15136563, 16415788, 20011120, 20871592, 24576085, 24981860 and 4 more]; CBX4 (IntAct/DIP/BioGRID) [PMID 18927235, 36089195]; CBX5 (IntAct/BioGRID) [PMID 16415788, 16622419, 16687578, 19498464, 19783980, 20011120 and 10 more]; CBX6 (IntAct/DIP/BioGRID) [PMID 18927235]; CBX7 (IntAct/DIP/BioGRID) [PMID 16537902, 18927235]; CBX8 (IntAct/DIP/BioGRID) [PMID 18927235, 36089195]; CCAR1 (BioGRID) [PMID 26527279]; CCDC6 (BioGRID) [PMID 26496610]; CCDC71L (BioGRID) [PMID 36089195]; CCDC86 (BioGRID) [PMID 26527279, 36089195]; CCDC92 (IntAct) [PMID 27107014]; CCNF (BioGRID) [PMID 33729478]; CCNL1 (BioGRID) [PMID 36089195]; CD81 (BioGRID) [PMID 23463506]; CDAN1 (IntAct/BioGRID) [PMID 22407294, 24981860, 25281560].
H3C2 interacts with CDC16 (IntAct/BioGRID) [PMID 29568061]; CDC20 (BioGRID) [PMID 36520528]; CDC23 (IntAct/BioGRID) [PMID 29568061]; CDC27 (IntAct/BioGRID) [PMID 29568061, 36089195]; CDC45 (BioGRID) [PMID 20818375]; CDC73 (BioGRID) [PMID 22451921]; CDCA2 (IntAct/BioGRID) [PMID 25281560, 34079125, 36089195]; CDCA5 (IntAct/BioGRID) [PMID 25281560, 34079125]; CDCA8 (IntAct/BioGRID) [PMID 25281560, 34079125, 36089195]; CDH1 (BioGRID) [PMID 25468996, 29466696]; CDIN1 (IntAct/BioGRID) [PMID 25281560]; CDK8 (IntAct) [PMID 26496610]; CDK9 (BioGRID) [PMID 26209609]; CDYL (IntAct/BioGRID) [PMID 16415788, 19808672, 33097091, 34079125, 36089195]; CDYL2 (BioGRID) [PMID 33097091]; CENPA (BioGRID/HPRD) [PMID 15282608, 16622419]; CENPC (BioGRID) [PMID 34079125, 36089195]; CENPM (BioGRID) [PMID 25775162]; CENPT (BioGRID) [PMID 25775162]; CENPV (BioGRID) [PMID 36089195]; CENPW (BioGRID) [PMID 25775162]; CEP170P1 (IntAct) [PMID 26496610]; CETN2 (BioGRID) [PMID 33961781]; CFDP1 (IntAct/BioGRID) [PMID 29568061]; CHAF1A (BIND/IntAct/DIP/BioGRID/HPRD) [PMID 14718166, 15327775, 15664198, 16622419, 17081972, 19410544 and 16 more].
H3C2 interacts with CHAF1B (BIND/IntAct/DIP/BioGRID/HPRD) [PMID 14718166, 15664198, 16622419, 17081972, 19410544, 19410545 and 16 more]; CHAMP1 (IntAct/BioGRID) [PMID 29568061, 36089195]; CHD1 (BioGRID) [PMID 16372014, 34079125, 36089195]; CHD1L (BioGRID) [PMID 36089195]; CHD3 (IntAct/BioGRID) [PMID 11850410, 16728976, 25533843, 29020631, 29568061, 34079125 and 1 more]; CHD4 (BioGRID) [PMID 21278251, 24576085, 26527279, 31970415, 32251276, 32744500 and 1 more]; CHD5 (BioGRID) [PMID 36089195]; CHD6 (BioGRID) [PMID 36089195]; CHD7 (BioGRID) [PMID 34079125, 36089195]; CHD8 (IntAct/BioGRID) [PMID 29568061, 34079125, 36089195]; CHEK1 (BioGRID) [PMID 29760279]; CHERP (BioGRID) [PMID 26527279]; CHTOP (IntAct/BioGRID) [PMID 29568061]; CHUK (BioGRID) [PMID 35918322]; CIC (BioGRID) [PMID 36089195]; CIZ1 (BioGRID) [PMID 36089195]; CKAP4 (BioGRID) [PMID 26527279, 34079125]; CLPX (IntAct/BioGRID) [PMID 29568061]; CLTCL1 (BioGRID) [PMID 33961781]; CMAS (IntAct/BioGRID) [PMID 25281560, 29568061, 36089195]; CNBP (BioGRID) [PMID 26527279]; CNOT7 (IntAct) [PMID 24209620]; COPRS (IntAct/BioGRID) [PMID 18404153, 26527279]; COPS2 (BioGRID) [PMID 17339334]; CPVL (IntAct/BioGRID) [PMID 25281560].
H3C2 interacts with CREB1 (BioGRID) [PMID 12933667, 19279000]; CREBBP (BioGRID) [PMID 10097092, 11585930, 12566391, 12665567, 14720327, 15005629 and 7 more]; CRTC2 (BioGRID) [PMID 19279000]; CSN2 (BioGRID) [PMID 36089195]; CSNK2A1 (BioGRID) [PMID 36089195]; CSNK2A2 (BioGRID) [PMID 36089195]; CSNK2B (BioGRID) [PMID 36089195]; CSTB (BioGRID) [PMID 20075068, 26527279]; CSTF3 (IntAct/BioGRID) [PMID 29568061]; CTBP1 (IntAct) [PMID 31041561]; CTCF (IntAct/BioGRID) [PMID 29568061]; CTCFL (BioGRID) [PMID 17048991]; CTDSPL2 (BioGRID) [PMID 36089195]; CTNNB1 (BioGRID) [PMID 27684187]; CTNNBL1 (IntAct/BioGRID) [PMID 29568061]; CTR9 (BioGRID) [PMID 22451921]; CTSD (IntAct) [PMID 32814053]; CUL4A (BioGRID) [PMID 17041588]; CUL4B (BioGRID) [PMID 28225217]; CUX1 (IntAct/BioGRID) [PMID 29568061, 34079125, 36089195]; CWC15 (BioGRID) [PMID 26527279]; CWC27 (BioGRID) [PMID 36089195]; CWF19L1 (IntAct/BioGRID) [PMID 29568061]; CYP1B1 (BioGRID) [PMID 26944194]; DAP3 (BioGRID) [PMID 36089195].
H3C2 interacts with DAW1 (BioGRID) [PMID 24981860]; DAXX (IntAct/DIP/BioGRID) [PMID 23142979, 25275136, 28514442, 33961781]; DBN1 (BioGRID) [PMID 26527279]; DCAF1 (BioGRID) [PMID 22184063]; DCPS (BioGRID) [PMID 29478914]; DCUN1D5 (BioGRID) [PMID 36089195]; DDB1 (IntAct/BioGRID) [PMID 17041588, 31142837, 36089195]; DDB2 (IntAct/BioGRID) [PMID 28035050, 31142837]; DDX10 (IntAct/BioGRID) [PMID 29568061]; DDX18 (IntAct/BioGRID) [PMID 29568061]; DDX21 (BioGRID) [PMID 26527279]; DDX24 (IntAct/BioGRID) [PMID 29568061, 36089195]; DDX27 (IntAct/BioGRID) [PMID 29568061]; DDX31 (IntAct/BioGRID) [PMID 29568061, 36089195]; DDX52 (IntAct/BioGRID) [PMID 29568061]; DDX54 (IntAct/BioGRID) [PMID 29568061, 36089195]; DDX55 (BioGRID) [PMID 36089195]; DEK (IntAct/BioGRID) [PMID 12140263, 16696975, 29568061, 36089195]; DENND6A (BioGRID) [PMID 34079125]; DHCR7 (BioGRID) [PMID 36089195]; DHFR2 (BioGRID) [PMID 34079125]; DHX35 (IntAct/BioGRID) [PMID 29568061]; DHX37 (IntAct/BioGRID) [PMID 29568061, 36089195]; DHX38 (IntAct/BioGRID) [PMID 29568061]; DHX8 (BioGRID) [PMID 36089195].
H3C2 interacts with DIDO1 (IntAct/BioGRID) [PMID 29568061, 34581668, 36089195]; DLGAP5 (BioGRID) [PMID 36089195]; DMAP1 (IntAct/BioGRID) [PMID 24463511, 29568061, 36089195]; DNAJC11 (IntAct) [PMID 26496610]; DNAJC17 (IntAct/BioGRID) [PMID 29568061]; DNAJC8 (IntAct/BioGRID) [PMID 29568061]; DNAJC9 (IntAct/BioGRID) [PMID 19410544, 25281560, 26527279, 29568061, 32296183, 33957083 and 1 more]; DNM2 (IntAct) [PMID 32814053]; DNMT1 (IntAct/BioGRID) [PMID 26527279, 29568061, 32144273, 32884836, 34079125, 36089195]; DNMT3A (IntAct/BioGRID) [PMID 19834512, 20223770, 25281560, 26912663, 34079125, 36089195]; DNMT3B (BioGRID) [PMID 26912663]; DNTTIP1 (IntAct/BioGRID) [PMID 25281560, 36089195]; DNTTIP2 (BioGRID) [PMID 34079125, 36089195]; DPF2 (BioGRID) [PMID 27775714, 28533407, 29429572]; DPF3 (IntAct/BioGRID) [PMID 27402533]; DPP4 (BioGRID) [PMID 34709727]; DPY30 (BioGRID) [PMID 36089195]; DSP (BioGRID) [PMID 26527279]; DTX2 (BioGRID) [PMID 32937373]; DYNC1H1 (IntAct/BioGRID) [PMID 29568061]; DYRK1A (BioGRID) [PMID 10644696]; E2F7 (BioGRID) [PMID 26527279]; EBNA1BP2 (IntAct/BioGRID) [PMID 29568061, 34079125, 36089195]; EDF1 (IntAct/BioGRID) [PMID 25281560, 29568061]; EED (BioGRID) [PMID 17210640, 34079125, 36089195].
H3C2 interacts with EEF1A1 (BioGRID) [PMID 26527279]; EGFR (IntAct) [PMID 12577067]; EGLN1 (BioGRID) [PMID 19624289]; EHMT1 (IntAct/BioGRID) [PMID 20084102, 20118233, 29568061, 30102379, 33961781, 34079125 and 1 more]; EHMT2 (IntAct/BioGRID) [PMID 16185068, 20118233, 25420628, 29568061, 33961781, 34079125 and 1 more]; EID1 (BioGRID) [PMID 11964378]; EIF4B (BioGRID) [PMID 26527279]; EIF4G1 (BioGRID) [PMID 24248602]; ELF2 (IntAct/BioGRID) [PMID 25281560, 29568061, 36089195]; ELK4 (IntAct/BioGRID) [PMID 31980649]; ELOA (IntAct/BioGRID) [PMID 29568061, 36089195]; EMD (IntAct/BioGRID) [PMID 29568061]; EMG1 (IntAct/BioGRID) [PMID 29568061, 36089195]; EP300 (BioGRID) [PMID 8945521, 10545121, 11689448, 11691934, 11830591, 11884585 and 35 more]; EP400 (IntAct) [PMID 24463511]; EPC1 (IntAct) [PMID 24463511]; EPC2 (IntAct) [PMID 24463511]; ERCC6 (BioGRID) [PMID 11003660]; ERH (BioGRID) [PMID 26527279]; ESCO1 (BioGRID) [PMID 20331966]; ESCO2 (BioGRID) [PMID 30779731]; ESR1 (IntAct/BioGRID) [PMID 23403292, 31527615]; ESR2 (BioGRID) [PMID 29509190]; ESS2 (BioGRID) [PMID 36089195]; ETV6 (BioGRID) [PMID 31941781].
H3C2 interacts with EXOSC10 (IntAct/BioGRID) [PMID 29568061]; EXOSC2 (IntAct/BioGRID) [PMID 29568061, 36089195]; EXOSC9 (IntAct/BioGRID) [PMID 29568061]; EYA3 (BioGRID) [PMID 36089195]; EZH2 (BioGRID) [PMID 16224021, 16431907, 33479123, 34079125, 35013218, 36089195 and 1 more]; EZHIP (IntAct/BioGRID) [PMID 29568061]; FAM169A (BioGRID) [PMID 36089195]; FAM50A (IntAct/BioGRID) [PMID 29568061, 36089195]; FAN1 (IntAct) [PMID 26496610]; FANCD2 (BioGRID) [PMID 22828868, 29760279]; FANCI (BioGRID) [PMID 36089195]; FBLIM1 (IntAct/BioGRID) [PMID 25416956, 28514442, 33961781]; FBLN1 (IntAct/BioGRID) [PMID 29568061]; FBXO38 (BioGRID) [PMID 36089195]; FBXO44 (BioGRID) [PMID 33357448]; FEN1 (IntAct/BioGRID) [PMID 29568061, 36089195]; FGF14 (IntAct) [PMID 25416956]; FLI1 (BioGRID) [PMID 36089195]; FLNA (BioGRID) [PMID 26527279]; FLOT1 (IntAct/BioGRID) [PMID 25281560]; FLYWCH1 (BioGRID) [PMID 36089195]; FLYWCH2 (IntAct/BioGRID) [PMID 25281560]; FOLH1B (BioGRID) [PMID 34079125]; FOXA1 (BioGRID) [PMID 27926873]; FOXC1 (BioGRID) [PMID 36089195].
H3C2 interacts with FOXJ3 (BioGRID) [PMID 36089195]; FOXK2 (BioGRID) [PMID 36089195]; FOXP1 (BioGRID) [PMID 31941781]; FRG1 (IntAct/BioGRID) [PMID 29568061, 36089195]; FSBP (BioGRID) [PMID 36089195]; FSIP2 (BioGRID) [PMID 36089195]; FTSJ3 (IntAct/BioGRID) [PMID 29568061]; GABPA (BioGRID) [PMID 36089195]; GADD45GIP1 (BioGRID) [PMID 26527279]; GATA4 (BioGRID) [PMID 36089195]; GATAD1 (BioGRID) [PMID 36089195]; GATAD2A (IntAct/BioGRID) [PMID 16415179, 26527279, 29568061, 34079125, 36089195]; GATAD2B (IntAct/BioGRID) [PMID 16415179, 26527279, 29568061, 33961781, 36089195]; GCG (BioGRID) [PMID 30713523]; GINS3 (BioGRID) [PMID 33961781]; GLYR1 (IntAct/BioGRID) [PMID 26527279, 26912663, 29568061, 34079125, 36089195]; GNB2 (BioGRID) [PMID 33961781]; GNB4 (IntAct/BioGRID) [PMID 25281560]; GNL2 (IntAct/BioGRID) [PMID 29568061, 36089195]; GNL3 (IntAct/BioGRID) [PMID 29568061]; GNL3L (BioGRID) [PMID 36089195]; GPATCH4 (BioGRID) [PMID 34079125, 36089195]; GPKOW (BioGRID) [PMID 36089195]; GPX4 (BioGRID) [PMID 36089195]; GRB2 (IntAct/BioGRID) [PMID 12577067].
H3C2 interacts with GRIP1 (BioGRID) [PMID 15471871]; GRN (IntAct) [PMID 32814053]; GRPEL1 (IntAct/BioGRID) [PMID 29568061]; GRWD1 (BioGRID) [PMID 34933446]; GSK3B (IntAct/BioGRID) [PMID 30824926]; GSN (IntAct) [PMID 21179020]; GSTO1 (BioGRID) [PMID 19567704]; GTF2E1 (IntAct/BioGRID) [PMID 29568061, 36089195]; GTF2E2 (IntAct/BioGRID) [PMID 29568061]; GTF2F1 (IntAct/BioGRID) [PMID 29568061]; GTF2F2 (IntAct/BioGRID) [PMID 29568061, 36089195]; GTF2I (BioGRID) [PMID 26527279, 36089195]; GTF3C1 (IntAct/BioGRID) [PMID 29568061, 34079125, 36089195]; GTF3C2 (IntAct/BioGRID) [PMID 29568061, 33961781, 36089195]; GTF3C3 (IntAct/BioGRID) [PMID 29568061, 36089195]; GTF3C4 (IntAct/BioGRID) [PMID 29568061, 36089195]; GTF3C5 (IntAct/BioGRID) [PMID 29568061, 36089195]; GTPBP4 (IntAct/BioGRID) [PMID 29568061, 36089195]; H1-0 (IntAct/BioGRID) [PMID 29568061, 34079125]; H1-1 (IntAct/BioGRID) [PMID 16622419, 29568061, 29764937]; H1-10 (IntAct/BioGRID) [PMID 29568061]; H1-2 (BioGRID) [PMID 23319141, 26527279]; H1-4 (BioGRID) [PMID 23319141]; H1-5 (BioGRID) [PMID 23319141]; H1-6 (BioGRID) [PMID 33961781].
H3C2 interacts with H2AC1 (IntAct/BioGRID) [PMID 26527279, 27992841]; H2AC11 (IntAct/BioGRID) [PMID 23319141, 24463511, 24981860, 28514442, 33961781]; H2AC13 (IntAct/BioGRID) [PMID 23319141, 24463511, 24981860, 28514442, 33961781]; H2AC15 (IntAct/BioGRID) [PMID 23319141, 24463511, 24981860, 28514442, 33961781]; H2AC16 (IntAct/BioGRID) [PMID 23319141, 24463511, 24981860, 28514442, 33961781]; H2AC17 (IntAct/BioGRID) [PMID 23319141, 24463511, 24981860, 28514442, 33961781]; H2AC18 (IntAct/BioGRID) [PMID 25281560, 31759698]; H2AC19 (IntAct/BioGRID) [PMID 25281560, 31759698]; H2AC20 (BioGRID) [PMID 8598932, 16622419, 22467210, 24981860, 26527279]; H2AC21 (IntAct/BioGRID) [PMID 28514442, 33961781]; H2AC4 (IntAct/DIP/BioGRID) [PMID 20080577, 20498094, 21743476, 23415232, 27248496, 29643506 and 2 more]; H2AC7 (IntAct) [PMID 27992841]; H2AC8 (IntAct/DIP/BioGRID) [PMID 20080577, 20498094, 21743476, 23415232, 27248496, 29643506 and 2 more]; H2AX (BioGRID) [PMID 16622419, 20224553, 20587414, 23319141, 26095369, 29229926 and 1 more]; H2AZ1 (BIND/IntAct/BioGRID) [PMID 11101893, 16622419, 23415232, 24463511, 33961781, 34079125]; H2BC1 (IntAct) [PMID 27992841]; H2BC10 (IntAct) [PMID 15115762, 24463511, 27992841]; H2BC11 (IntAct/DIP/BioGRID) [PMID 20498094, 21743476, 29643506, 31142837, 33961781]; H2BC12 (IntAct) [PMID 31759698]; H2BC18 (BioGRID) [PMID 34079125]; H2BC21 (BioGRID) [PMID 26527279, 34786730]; H2BC26 (BioGRID) [PMID 16622419]; H2BC3 (BioGRID) [PMID 20080577, 25533843, 27248496, 35938192]; H2BC4 (IntAct) [PMID 15115762, 24463511, 27992841]; H2BC6 (IntAct) [PMID 15115762, 24463511, 27992841].
H3C2 interacts with H2BC7 (IntAct) [PMID 15115762, 24463511, 27992841]; H2BC8 (IntAct) [PMID 15115762, 24463511, 27992841]; H3-3A (BioGRID) [PMID 29568061]; H3-3B (BioGRID) [PMID 29568061]; H3-7 (IntAct/BioGRID) [PMID 28514442, 33961781]; H3C13 (BioGRID) [PMID 24981860]; H3C14 (BioGRID) [PMID 24981860]; H3C15 (BioGRID) [PMID 24981860]; H4C1 (IntAct/DIP/BioGRID) [PMID 8598932, 12079350, 14578449, 14718166, 16622419, 18571423 and 25 more]; H4C11 (IntAct/DIP/BioGRID) [PMID 8598932, 12079350, 14578449, 14718166, 16622419, 18571423 and 25 more]; H4C12 (IntAct/DIP/BioGRID) [PMID 8598932, 12079350, 14578449, 14718166, 16622419, 18571423 and 25 more]; H4C13 (IntAct/DIP/BioGRID) [PMID 8598932, 12079350, 14578449, 14718166, 16622419, 18571423 and 25 more]; H4C14 (IntAct/DIP/BioGRID) [PMID 8598932, 12079350, 14578449, 14718166, 16622419, 18571423 and 25 more]; H4C15 (IntAct/DIP/BioGRID) [PMID 8598932, 12079350, 14578449, 14718166, 16622419, 18571423 and 25 more]; H4C16 (IntAct/DIP/BioGRID) [PMID 8598932, 12079350, 14578449, 14718166, 16622419, 18571423 and 25 more]; H4C2 (IntAct/DIP/BioGRID) [PMID 8598932, 12079350, 14578449, 14718166, 16622419, 18571423 and 25 more]; H4C3 (IntAct/DIP/BioGRID) [PMID 8598932, 12079350, 14578449, 14718166, 16622419, 18571423 and 25 more]; H4C4 (IntAct/DIP/BioGRID) [PMID 8598932, 12079350, 14578449, 14718166, 16622419, 18571423 and 25 more]; H4C5 (IntAct/DIP/BioGRID) [PMID 8598932, 12079350, 14578449, 14718166, 16622419, 18571423 and 25 more]; H4C6 (IntAct/DIP/BioGRID) [PMID 8598932, 12079350, 14578449, 14718166, 16622419, 18571423 and 25 more]; H4C8 (IntAct/DIP/BioGRID) [PMID 8598932, 12079350, 14578449, 14718166, 16622419, 18571423 and 25 more]; H4C9 (IntAct/DIP/BioGRID) [PMID 8598932, 12079350, 14578449, 14718166, 16622419, 18571423 and 25 more]; HADHA (IntAct/BioGRID) [PMID 29568061]; HASPIN (IntAct/BioGRID) [PMID 19918049, 21397507]; HAT1 (IntAct/DIP/BioGRID) [PMID 14718166, 19410544, 19498464, 20080577, 20504901, 24981860 and 7 more].
H3C2 interacts with HDAC1 (IntAct/BioGRID) [PMID 11850410, 24722339, 26496610, 26527279, 31874856, 36089195]; HDAC11 (IntAct/BioGRID) [PMID 23752268]; HDAC2 (BioGRID) [PMID 11850410, 12626569, 24722339, 36089195]; HDAC3 (BioGRID) [PMID 24722339]; HDAC5 (BioGRID) [PMID 24722339]; HDAC6 (BioGRID) [PMID 24722339, 35676659]; HDAC8 (BioGRID) [PMID 10926844]; HDGF (IntAct/BioGRID) [PMID 21907836, 25281560, 29568061, 36089195]; HDGFL2 (IntAct/BioGRID) [PMID 26721387, 29568061, 36089195]; HDGFL3 (BioGRID) [PMID 26912663]; HELLS (IntAct/BioGRID) [PMID 29568061, 34079125, 36089195]; HIRA (IntAct/BioGRID) [PMID 24981860, 25281560, 29568061, 33961781, 34079125, 36089195]; HIVEP1 (BioGRID) [PMID 36089195]; HLTF (BioGRID) [PMID 36089195]; HMCES (BioGRID) [PMID 33961781]; HMG20A (BioGRID) [PMID 33961781, 36089195]; HMGA1 (IntAct/BioGRID) [PMID 29568061, 34079125]; HMGA2 (IntAct/BioGRID) [PMID 25281560, 34079125]; HMGB1 (IntAct/BioGRID) [PMID 29568061, 29721183]; HMGB2 (IntAct/BioGRID) [PMID 29568061]; HMGB3 (IntAct/BioGRID) [PMID 25281560, 29568061, 36089195]; HMGN1 (BioGRID) [PMID 24981860]; HMGN2 (IntAct/BioGRID) [PMID 24981860, 29568061]; HMGN4 (IntAct/BioGRID) [PMID 25281560]; HMGXB4 (IntAct/BioGRID) [PMID 29568061, 36089195].
H3C2 interacts with HNF1B (BioGRID) [PMID 11242053]; HNRNPA1 (BioGRID) [PMID 26912663]; HNRNPA3 (IntAct/BioGRID) [PMID 29568061]; HNRNPAB (BioGRID) [PMID 26912663]; HNRNPK (BioGRID) [PMID 26527279]; HNRNPL (BioGRID) [PMID 26527279]; HOXA10 (BioGRID) [PMID 36089195]; HOXB9 (BioGRID) [PMID 36089195]; HOXD13 (BioGRID) [PMID 36089195]; HP1BP3 (IntAct/BioGRID) [PMID 29568061, 34079125, 36089195]; HPF1 (BioGRID) [PMID 28190768]; HSF1 (BioGRID) [PMID 35906200]; HSPA4 (BioGRID) [PMID 26527279]; HSPA5 (BioGRID) [PMID 26527279]; HSPA8 (BioGRID) [PMID 25330109]; HSPD1 (BioGRID) [PMID 26527279]; HTT (IntAct/BioGRID) [PMID 23275563, 32814053]; ICAM1 (BioGRID) [PMID 23463506]; IGSF8 (BioGRID) [PMID 23463506]; IK (IntAct/BioGRID) [PMID 29568061]; ILF3 (BioGRID) [PMID 26527279]; IMPDH2 (BioGRID) [PMID 34079125]; INCENP (IntAct/BioGRID) [PMID 25281560, 34079125, 36089195]; ING4 (IntAct/BioGRID) [PMID 17157298, 20053357, 20705953, 31754246, 32033221]; INO80 (IntAct) [PMID 29643506].
H3C2 interacts with INO80B (IntAct) [PMID 29643506]; INTS1 (IntAct/BioGRID) [PMID 29568061]; INTS12 (BioGRID) [PMID 36089195]; IPO4 (IntAct/BioGRID) [PMID 14718166, 19410544, 19498464, 22407294, 26527279, 28514442 and 2 more]; IPO5 (IntAct/BioGRID) [PMID 29568061, 36089195]; IPO7 (BioGRID) [PMID 36089195]; IPO9 (IntAct) [PMID 24463511]; IRF1 (BioGRID) [PMID 21740303]; ITGA4 (BioGRID) [PMID 22623428]; ITIH2 (IntAct/BioGRID) [PMID 29568061]; IWS1 (BioGRID) [PMID 33961781, 36089195]; JADE1 (BioGRID) [PMID 29382722]; JADE3 (BioGRID) [PMID 36089195]; JMJD1C (IntAct/BioGRID) [PMID 29568061, 36089195]; JMJD6 (BioGRID) [PMID 29373688]; KAT14 (BioGRID) [PMID 19103755]; KAT2A (IntAct/BioGRID) [PMID 14752096, 16287840, 18838386, 19103755, 29568061]; KAT2B (BioGRID) [PMID 10545121, 10891493, 11830591, 14752096, 15005629, 15611041 and 6 more]; KAT5 (BioGRID) [PMID 20351180, 29760279]; KAT6A (BioGRID) [PMID 11742995, 27775714]; KAT7 (BioGRID) [PMID 15963510, 29382722, 36089195]; KAT8 (BioGRID) [PMID 16227571, 19766566, 36089195]; KDELR1 (BioGRID) [PMID 36089195]; KDM1A (IntAct/DIP/BioGRID) [PMID 16079794, 16140033, 16223729, 16956976, 17529991, 20228790 and 4 more]; KDM1B (IntAct/BioGRID) [PMID 23266887, 25281560, 36089195].
H3C2 interacts with KDM2A (BioGRID) [PMID 34079125, 36089195]; KDM2B (BioGRID) [PMID 17994099, 22825849, 31218831, 31531877, 36089195]; KDM3A (BioGRID) [PMID 36089195]; KDM3B (BioGRID) [PMID 36089195]; KDM4A (IntAct/BioGRID) [PMID 16415788, 16601153, 16603238, 16732292, 34269483]; KDM4B (BioGRID) [PMID 36089195]; KDM4C (BioGRID) [PMID 16732293]; KDM5A (BioGRID) [PMID 36089195]; KDM5B (IntAct/DIP) [PMID 20228790]; KDM5C (IntAct) [PMID 17320160]; KDM5D (IntAct) [PMID 17320160]; KDM6A (BioGRID) [PMID 17713478, 34269483]; KDM6B (BioGRID) [PMID 17713478]; KDM8 (BioGRID) [PMID 24981860]; KHDRBS1 (BioGRID) [PMID 26527279]; KIAA1143 (IntAct/BioGRID) [PMID 29568061, 36089195]; KIF11 (IntAct/BioGRID) [PMID 26496610]; KIF18B (IntAct/BioGRID) [PMID 25281560, 29568061, 34079125, 36089195]; KIF20A (BioGRID) [PMID 36089195]; KIF20B (BioGRID) [PMID 34079125, 36089195]; KIF22 (IntAct/BioGRID) [PMID 25281560, 34079125, 36089195]; KIF23 (IntAct/BioGRID) [PMID 25281560, 29568061, 34079125, 36089195]; KIF2C (IntAct/BioGRID) [PMID 29568061]; KIF4A (IntAct/BioGRID) [PMID 29568061, 34079125, 36089195]; KIFAP3 (BioGRID) [PMID 20081839].
H3C2 interacts with KIFC1 (IntAct/BioGRID) [PMID 25281560, 29568061, 34079125, 36089195]; KMT2A (IntAct/BioGRID) [PMID 12453419, 16878130, 20452361, 20541251, 24235145, 24680668 and 5 more]; KMT2B (IntAct/BioGRID) [PMID 23870121, 29568061, 36089195]; KMT2C (BioGRID) [PMID 23870121]; KMT5A (IntAct/BioGRID) [PMID 24981860, 36089195]; KNOP1 (IntAct/BioGRID) [PMID 29568061, 34079125, 36089195]; KPNA1 (BioGRID) [PMID 36089195]; KPNA2 (BioGRID) [PMID 36089195]; KPNA5 (IntAct/BioGRID) [PMID 22810585, 29568061]; KRI1 (IntAct/BioGRID) [PMID 29568061]; KRR1 (IntAct/BioGRID) [PMID 29568061]; KRT10 (BioGRID) [PMID 36089195]; KRT18 (BioGRID) [PMID 26527279]; L3MBTL1 (IntAct) [PMID 16415788]; L3MBTL2 (BioGRID) [PMID 24369422, 36089195]; L3MBTL3 (IntAct/BioGRID) [PMID 29568061, 33097091]; LAMP2 (IntAct) [PMID 32814053]; LANCL2 (BioGRID) [PMID 36089195]; LARP1 (IntAct/BioGRID) [PMID 29568061]; LARP7 (IntAct/BioGRID) [PMID 29568061]; LASP1 (BioGRID) [PMID 25982273]; LBR (IntAct/BioGRID) [PMID 22052904, 29568061]; LCOR (IntAct/BioGRID) [PMID 25281560]; LCORL (BioGRID) [PMID 36089195]; LEMD3 (IntAct/BioGRID) [PMID 29568061].
H3C2 interacts with LEO1 (BioGRID) [PMID 22451921]; LIG3 (IntAct/BioGRID) [PMID 25281560, 29568061, 33961781, 34079125, 36089195]; LIMA1 (BioGRID) [PMID 26527279]; LIN28A (IntAct) [PMID 34816099]; LIN54 (BioGRID) [PMID 36089195]; LMNA (BioGRID) [PMID 25948554, 26527279, 30419336]; LNPK (BioGRID) [PMID 34079125]; LRIF1 (IntAct/BioGRID) [PMID 25281560, 36089195]; LRRC41 (BioGRID) [PMID 36089195]; LRRC59 (BioGRID) [PMID 36089195]; LRRK2 (BioGRID) [PMID 20876399]; LRWD1 (IntAct/BioGRID) [PMID 29568061, 36089195]; LTV1 (IntAct/BioGRID) [PMID 29568061]; LYAR (BioGRID) [PMID 36089195]; MACROH2A1 (BIND/IntAct/BioGRID) [PMID 16107708, 16622419, 23319141, 24981860, 25417162, 28514442 and 2 more]; MACROH2A2 (IntAct/BioGRID) [PMID 25281560, 33961781, 34079125]; MAD2L1 (BioGRID) [PMID 27198228]; MAGOHB (IntAct/BioGRID) [PMID 29568061]; MAP7D1 (IntAct/BioGRID) [PMID 29568061]; MAPRE2 (IntAct/BioGRID) [PMID 29568061]; MAT2A (BioGRID) [PMID 26527279]; MBD1 (BioGRID) [PMID 15327775]; MBD2 (BioGRID) [PMID 34079125]; MBD3 (IntAct/BioGRID) [PMID 26527279, 29568061, 33961781, 36089195]; MBD4 (BioGRID) [PMID 36089195].
H3C2 interacts with MBD5 (BioGRID) [PMID 26912663]; MCM2 (IntAct/DIP/BioGRID) [PMID 25963833, 26167883, 26527279, 28514442, 33961781]; MCM3 (IntAct/DIP/BioGRID) [PMID 26167883, 26527279, 29760279]; MCM4 (IntAct/BioGRID) [PMID 21179020, 26527279, 28514442, 33961781]; MCM5 (BioGRID) [PMID 25963833, 26527279]; MCM6 (IntAct/BioGRID) [PMID 26527279, 28514442, 33961781]; MCM7 (IntAct/BioGRID) [PMID 21179020, 26527279, 28514442, 33961781]; MDC1 (IntAct/BioGRID) [PMID 29568061, 34079125, 36089195]; MEAF6 (BioGRID) [PMID 36089195]; MECOM (BioGRID) [PMID 30462309]; MECP2 (IntAct/BioGRID) [PMID 25281560, 30102379, 34079125, 36089195]; MED1 (BioGRID) [PMID 36089195]; MED14 (IntAct/BioGRID) [PMID 29568061]; MED16 (BioGRID) [PMID 19410544]; MEN1 (IntAct/BioGRID) [PMID 17050672, 25281560, 29568061]; MEPCE (IntAct/BioGRID) [PMID 29568061]; METAP2 (BioGRID) [PMID 36089195]; METTL14 (IntAct) [PMID 29507755]; MGA (IntAct/BioGRID) [PMID 26527279, 29568061, 34079125, 36089195]; MICALL2 (BioGRID) [PMID 36307841]; MIDEAS (IntAct/BioGRID) [PMID 29568061, 36089195]; MIER1 (BioGRID) [PMID 36089195]; MIER2 (BioGRID) [PMID 36089195]; MIS12 (BioGRID) [PMID 36089195]; MIS18BP1 (BioGRID) [PMID 36089195].
H3C2 interacts with MKI67 (IntAct/BioGRID) [PMID 29568061, 34079125, 36089195]; MLH1 (BioGRID) [PMID 36089195]; MLLT1 (IntAct/BioGRID) [PMID 29568061]; MLLT3 (BioGRID) [PMID 30385749]; MLLT6 (BioGRID) [PMID 36089195]; MMS22L (IntAct/BioGRID) [PMID 26527279, 28514442, 33961781]; MOGS (IntAct/BioGRID) [PMID 29568061]; MORC2 (IntAct/BioGRID) [PMID 29568061, 32112098, 36089195]; MORC3 (IntAct/BioGRID) [PMID 25281560, 34079125, 36089195]; MORF4L2 (BioGRID) [PMID 36089195]; MOV10 (IntAct/BioGRID) [PMID 29568061]; MPG (BioGRID) [PMID 36089195]; MPHOSPH8 (IntAct/BioGRID) [PMID 20871592, 25870236, 36089195]; MRE11 (BioGRID) [PMID 26527279]; MRGBP (BioGRID) [PMID 36089195]; MRPL12 (IntAct/BioGRID) [PMID 29568061]; MRPL28 (IntAct/BioGRID) [PMID 29568061]; MRPS22 (IntAct/BioGRID) [PMID 29568061]; MRPS23 (IntAct/BioGRID) [PMID 29568061]; MRPS26 (IntAct/BioGRID) [PMID 29568061]; MRPS27 (IntAct/BioGRID) [PMID 29568061]; MRPS28 (BioGRID) [PMID 26527279]; MRPS34 (IntAct/BioGRID) [PMID 29568061]; MRPS35 (IntAct/BioGRID) [PMID 29568061]; MRPS5 (IntAct/BioGRID) [PMID 29568061].
H3C2 interacts with MRPS7 (IntAct/BioGRID) [PMID 29568061]; MRPS9 (IntAct/BioGRID) [PMID 29568061]; MSH2 (IntAct/BioGRID) [PMID 29568061, 36089195]; MSH3 (IntAct/BioGRID) [PMID 29568061, 33961781, 36089195]; MSH6 (IntAct/BioGRID) [PMID 26912663, 29568061, 36089195]; MSL1 (IntAct/BioGRID) [PMID 25281560, 36089195]; MSL3 (IntAct/BioGRID) [PMID 16227571, 25281560]; MTA1 (IntAct/BioGRID) [PMID 29568061, 33961781, 34079125]; MTA2 (BioGRID) [PMID 11850410, 26527279, 33961781, 36089195]; MTA3 (IntAct/BioGRID) [PMID 29568061, 33961781, 34079125, 36089195]; MTF2 (IntAct/BioGRID) [PMID 28869966, 36089195]; MYB (BioGRID) [PMID 29954426]; MYBBP1A (IntAct/BioGRID) [PMID 29568061]; MYC (IntAct) [PMID 21179020]; MYCBP (BioGRID) [PMID 26527279]; MYH10 (IntAct/BioGRID) [PMID 29568061]; MYH14 (IntAct/BioGRID) [PMID 29568061]; MYLK2 (IntAct/BioGRID) [PMID 31980649]; MYOD1 (BioGRID) [PMID 16858404]; MYSM1 (IntAct/BioGRID) [PMID 29568061, 36089195]; NACA (IntAct/BioGRID) [PMID 29568061]; NAP1L1 (IntAct/BioGRID) [PMID 24463511, 30902546]; NASP (IntAct/DIP/BioGRID/HPRD) [PMID 14718166, 16189514, 19410544, 19498464, 20080577, 20167597 and 13 more]; NAT10 (IntAct/BioGRID) [PMID 29568061, 36089195]; NBN (BioGRID) [PMID 21187428, 26527279].